Phenotype: mitochondrial genome maintenance: abnormal (doxorubicin)
Species: Saccharomyces cerevisiae S288C
Database: Saccharomyces Genome Database phenotype annotations
Parent terms: is a mitochondrial genome maintenance: abnormal

Genes whose perturbation gives this phenotype (3):
- NDI1 (NADH-ubiquinone reductase (H(+)-translocating) NDI1): null, classical genetics, slightly less robust increase in mitochondrial DNA copy number relative to that observed in doxorubi PMID:33978554
- MRE11 (MRX complex nuclease subunit): null, classical genetics, larger increase in mitochondrial DNA copy number relative to that observed in doxorubicin-treated wt PMID:33978554
- NDE1 (NADH-ubiquinone reductase (H(+)-translocating) NDE1): null, classical genetics, less robust increase in mitochondrial DNA copy number relative to that observed in doxorubicin-treat PMID:33978554
